Organism: Mus musculus
Source: MSigDB 2026.2.Mm, GO biological process

Members (5):
Atl1, Bnip1, Atl2, Atl3, Vcpip1

Set: GOBP_ENDOPLASMIC_RETICULUM_MEMBRANE_FUSION
endoplasmic reticulum membrane fusion
Exact source: GO:0016320
